# intestine smooth muscle contraction

Organism: Homo sapiens
Source: Harmonizome dataset GO Biological Process Annotations 2015
Set type: biological process

A process in which force is generated within smooth muscle tissue, resulting in a change in muscle geometry. This process occurs in the intestine. Force generation involves a chemo-mechanical energy conversion step that is carried out by the actin/myosin complex activity, which generates force through ATP hydrolysis. The intestine is the section of the alimentary canal from the stomach to the anal canal. It includes the large intestine and small intestine. (Gene Ontology, GO_0014827)

Genes (3):
- HTR1D (5-hydroxytryptamine receptor 1D)
- HTR2B (5-hydroxytryptamine receptor 2B)
- TACR2 (tachykinin receptor 2)

Link: http://amigo.geneontology.org/amigo/term/GO:0014827
